PLA2G4C (Homo sapiens): relations recorded in curated interaction databases

PLA2G4C interacts with APP (BioGRID) [PMID 21832049]; DDX39A (BioGRID) [PMID 32393512]; HTT (IntAct) [PMID 32814053]; S100A10 (BioGRID) [PMID 9202034].